Organism: Homo sapiens
Source: KEA3, PhosphoNetworks.rawKSI library
Content: substrates found on protein microarrays (PhosphoNetworks)

Substrates (34):
ACAP2, BNIP3L, CBL, CBX2, CCDC40, CRIP1, CSRP3, CXXC1, DDR1, DNAJC5, EGR2, EIF4ENIF1, ELOA2, ETS2, EXOSC7, GLUD2, HLCS, HOXC8, KHDRBS2, KHDRBS3, MAPK7, MCUB, MRPL18, NUP107, POLR2F,
PRKACA, RECQL4, TBC1D10B, UBE2L3, VRK1, ZHX1, ZNF280D, ZNF419, ZNF621

Kinase: PDK4 (pyruvate dehydrogenase kinase 4)
